perichromatin fibrils (GO:0005726)
Homo sapiens, miEAA, GO Annotations indirect mature

microRNAs (44):
- hsa-let-7a-5p
- hsa-let-7b-5p
- hsa-let-7c-5p
- hsa-miR-1277-5p
- hsa-miR-1283
- hsa-miR-149-5p
- hsa-miR-187-5p
- hsa-miR-192-5p
- hsa-miR-215-5p
- hsa-miR-221-3p
- hsa-miR-222-3p
- hsa-miR-25-3p
- hsa-miR-3156-3p
- hsa-miR-3189-5p
- hsa-miR-329-3p
- hsa-miR-362-3p
- hsa-miR-374b-3p
- hsa-miR-3912-3p
- hsa-miR-3941
- hsa-miR-4301
- hsa-miR-4323
- hsa-miR-4511
- hsa-miR-4643
- hsa-miR-466
- hsa-miR-4668-3p
- hsa-miR-4672
- hsa-miR-4690-3p
- hsa-miR-4773
- hsa-miR-4789-3p
- hsa-miR-505-3p
- hsa-miR-5089-3p
- hsa-miR-548b-3p
- hsa-miR-548c-3p
- hsa-miR-548v
- hsa-miR-5682
- hsa-miR-5685
- hsa-miR-5689
- hsa-miR-585-5p
- hsa-miR-603
- hsa-miR-605-5p
- hsa-miR-8485
- hsa-miR-889-3p
- hsa-miR-92a-3p
- hsa-miR-93-3p
